PROCAINE
Homo sapiens, Probes & Drugs

Targets (39):
- ASPG (asparaginase): inhibitor
- BLM (BLM RecQ like helicase): biochemical pActivity 7.05
- CHRM1 (cholinergic receptor muscarinic 1): biochemical pActivity 4.8
- CHRNA2 (cholinergic receptor nicotinic alpha 2 subunit): antagonist
- CYP2D6 (cytochrome P450 family 2 subfamily D member 6 (gene/pseudogene)): biochemical pActivity 4.7
- DNMT1 (DNA methyltransferase 1): inhibitor
- DNMT3A (DNA methyltransferase 3 alpha): inhibitor
- FBXO3 (F-box protein 3): biochemical pActivity 4.85
- GRIN3A (glutamate ionotropic receptor NMDA type subunit 3A): antagonist
- HRH3 (histamine receptor H3): biochemical pActivity 5.06
- HTR3A (5-hydroxytryptamine receptor 3A): antagonist; biochemical pActivity 4.66
- KCNMA1 (potassium calcium-activated channel subfamily M alpha 1): blocker
- KCNMB1 (potassium calcium-activated channel subfamily M regulatory beta subunit 1): blocker
- KCNMB2 (potassium calcium-activated channel subfamily M regulatory beta subunit 2): blocker
- KCNMB3 (potassium calcium-activated channel subfamily M regulatory beta subunit 3): blocker
- KCNMB4 (potassium calcium-activated channel subfamily M regulatory beta subunit 4): blocker
- KCNN1 (potassium calcium-activated channel subfamily N member 1): blocker
- KCNN2 (potassium calcium-activated channel subfamily N member 2): blocker
- KCNN3 (potassium calcium-activated channel subfamily N member 3): blocker
- KCNN4 (potassium calcium-activated channel subfamily N member 4): blocker
- MAOA (monoamine oxidase A): biochemical pActivity 4.8
- MAOB (monoamine oxidase B): inhibitor
- NFO: biochemical pActivity 4.9
- NPSR1 (neuropeptide S receptor 1): biochemical pActivity 5.3
- PLA2G4A (phospholipase A2 group IVA): inhibitor
- RYR1 (ryanodine receptor 1): blocker
- RYR2 (ryanodine receptor 2): blocker
- SCN10A (sodium voltage-gated channel alpha subunit 10): blocker; drug target
- SCN11A (sodium voltage-gated channel alpha subunit 11): blocker; drug target
- SCN1A (sodium voltage-gated channel alpha subunit 1): blocker; drug target
- SCN2A (sodium voltage-gated channel alpha subunit 2): blocker; drug target
- SCN3A (sodium voltage-gated channel alpha subunit 3): blocker; drug target
- SCN4A (sodium voltage-gated channel alpha subunit 4): blocker; drug target
- SCN5A (sodium voltage-gated channel alpha subunit 5): blocker; drug target
- SCN7A (sodium voltage-gated channel alpha subunit 7): blocker; drug target
- SCN8A (sodium voltage-gated channel alpha subunit 8): blocker; drug target
- SCN9A (sodium voltage-gated channel alpha subunit 9): blocker; drug target
- SLC6A3 (solute carrier family 6 member 3): inhibitor
- TSHR (thyroid stimulating hormone receptor): biochemical pActivity 4.4
